Organism: Rattus norvegicus
Source: Rat Genome Database disease ontology annotations
Evidence codes: ISO sequence orthology

Genes annotated directly (1):
- Prl (prolactin): ISO from CTD PMID:18926768

Further genes annotated to more specific terms (8):
C3, Ccl4, Cxcr2, Gabrd, Il10, Tlr4, Tlr9, Tph1

Disease: Puerperal Disorders
Disorders or diseases associated with PUERPERIUM, the six-to-eight-week period immediately after PARTURITION in humans.
Identifier: DOID:9001791
Synonyms: Puerperal Disorder
Parent terms: is a Pregnancy Complications
Child terms with annotated genes: mastitis (5); Lactation Disorders (1); postpartum depression (3)
